positive regulation of cytoskeleton organization
Homo sapiens, miEAA, miRPathDB GO Biological process mature

microRNAs (16):
- hsa-miR-221-3p
- hsa-miR-337-5p
- hsa-miR-487a-3p
- hsa-miR-190a-3p
- hsa-miR-149-5p
- hsa-miR-155-5p
- hsa-miR-21-5p
- hsa-miR-200c-3p
- hsa-miR-133b
- hsa-miR-25-3p
- hsa-miR-199a-5p
- hsa-miR-130a-3p
- hsa-miR-34a-5p
- hsa-miR-206
- hsa-miR-127-3p
- hsa-miR-625-3p
